aggressive periodontitis 1
Mus musculus, Alliance of Genome Resources disease annotations

A periodontitis that has material basis in homozygous mutation in the CTSC gene on chromosome 11q14.

Identifier: DOID:0061237
Synonyms: juvenile periodontitis; PDON1; prepubertal periodontitis
Parent terms: is a aggressive periodontitis
Evidence codes: IEA electronic annotation

Associated genes (1):
- Ctsc (cathepsin C): implicated via orthology, IEA based on CTSC (Hsa)
